# ligand-gated sodium channel activity

Organism: Homo sapiens
Source: Harmonizome dataset GO Molecular Function Annotations 2025
Set type: molecular function
Association: gene-molecular function associations from curated gene annotations
Measurement: association by literature curation

Catalysis of the transmembrane transfer of a sodium ion by a channel that opens when a specific ligand has been bound by the channel complex or one of its constituent parts. (Gene Ontology, GO_0015280)

Genes (16):
- TPCN2 (two pore segment channel 2)
- SCNN1A (sodium channel epithelial 1 subunit alpha)
- SCNN1D (sodium channel epithelial 1 subunit delta)
- SHROOM2 (shroom family member 2)
- ASIC1 (acid sensing ion channel subunit 1)
- GRIK5 (glutamate ionotropic receptor kainate type subunit 5)
- TPCN1 (two pore segment channel 1)
- SCNN1B (sodium channel epithelial 1 subunit beta)
- GPRIN1 (G protein regulated inducer of neurite outgrowth 1)
- ASIC5 (acid sensing ion channel subunit family member 5)
- ASIC4 (acid sensing ion channel subunit family member 4)
- GRIK3 (glutamate ionotropic receptor kainate type subunit 3)
- GRIK4 (glutamate ionotropic receptor kainate type subunit 4)
- GRIK1 (glutamate ionotropic receptor kainate type subunit 1)
- ASIC2 (acid sensing ion channel subunit 2)
- ASIC3 (acid sensing ion channel subunit 3)

Link: http://amigo.geneontology.org/amigo/term/GO:0015280
